Organism: Homo sapiens
Source: miEAA, miRPathDB WikiPathways mature

microRNAs (2):
hsa-miR-7855-5p, hsa-miR-4710

microRNA set: Nucleotide Metabolism
